# NAC010 binding targets (part 1 of 3)

Organism: Arabidopsis thaliana
Source: Plant Cistrome DAP-seq (O'Malley et al. 2016)
Assay: DAP-seq on PCR-amplified, unmethylated leaf genomic DNA
Peaks: 24361
Target rule: peak summit from 1,000 bp upstream to 200 bp downstream of the gene start

Genes with a peak near their start (6568):
HDG4, AT5G11990, AT5G58930, AT1G67460, AT3G19508, AT3G56060, AT4G32250, LACS8, AT5G39430, AT5G03668, AT3G53365, AT3G60420, AT4G31010, AT1G75060, AT1G75340, CYCT1;4, AT1G57600, AT4G17000, FBH4, AT1G07450, AT5G04000, AT3G50030, AT1G50890, TK1a, DG1,
AT5G48240, AT4G03360, AT5G11010, AT2G46995, ABCG12, RNS1, SNOR108, AT3G06640, GolS4, AT4G14390, AT4G17780, AT3G22980, CSD3, RWA2, AT5G65130, AT1G75210, AT1G56060, AT4G16200, AT5G63220, AT5G10336, AT5G65440, AT1G14710, AT1G80380, RLP55, AT3G60647,
AT1G78620, FLA2, ALMT9, cwINV4, AT3G53170, AT2G42750, AT5G45630, AT2G35360, VAMP724, MYB48, INDH, AT5G48730, TRM5, MEE69, HDA08, FLA8, AT2G40260, PRP40C, AT3G29720, AGL105, ABCB25, AT5G28010, AT3G49796, CA2, RLP47,
AT2G31850, CBSX3, RPK2, AT3G57360, AT1G60680, AT1G23149, CPISCA, AT5G02970, AT2G06562, AT5G03285, ATS1, PLSP1, AT4G22190, AT3G26580, AT5G55505, AT2G25605, CYP77B1, CYP710A1, AT5G65220, AT5G08340, AT2G28920, AT2G33793, DBP1, NTMC2T5.2, AT3G44765,
AT3G12410, ENODL9, AT5G49210, AT3G07850, AT2G31862, AT4G23530, MPK1, SAUR28, AT4G28430, AT1G19320, AT5G66060, AT4G00530, AT4G04404, AT2G23834, AT1G48400, AT2G17670, BRCA1, AT5G23460, MIND, AT5G56990, WRKY26, AT5G66500, AT3G59240, GAE1, AT5G37478,
KUP5, AT1G63140, AT1G23640, AT4G08210, AT3G47590, AT1G56320, AT1G11970, AT4G05380, AT1G28040, SRS, RBL4, AGL99, CYP71B2, TIP5;1, AT1G34490, SPR1, AT4G05265, AT3G12510, ALDH3F1, AT1G65230, ADF4, RWA1, PAP28, LTO1, AT1G50575,
AT3G26050, AT1G55615, AT1G20410, AT1G07860, AT1G16800, AT1G33925, POLA2, AT1G06700, AT4G34330, AT2G42955, AT3G45820, PHYE, ZF2, AT3G59765, AT4G29520, AT2G29030, AT1G10455, BASL, AT5G57270, AT1G30600, AT1G11905, QWRF4, AT1G32160, AT1G13340, AT4G08280,
AT5G43550, AT1G53440, AT3G28420, UGT76D1, AT1G31080, AT2G05360, AT1G80290, AT5G26731, ABCA9, HKL1, AT3G51320, CDPK1, TPPF, AT1G52330, AT5G56452, MYB31, CID5, AT3G15534, AT2G34357, AT1G21340, AT4G28650, AT2G03490, BLOS2, AT4G37130, PRA1.A3,
PPa1, AT5G38340, GSTU7, AT1G65220, AT3G15220, AT1G55690, AT3G59170, AT2G34010, AT4G14368, RPN12b, AT1G63540, AT5G20310, FUT10, ZYP1a, MGT7, AT2G23270, DCAF1, AT3G05990, GSTU2, AT1G66110, AT1G66210, KPL, MC6, RLM1, AT2G42980,
SPP, AT5G05880, ATMPK8, AKR2B, AT3G54290, RLP48, CAL, AT4G33560, AT5G44900, ERF1-1, MYB120, GOX1, NAC023, AT5G01980, AT5G14011, AT1G49100, AT2G28270, ICK1, AT3G61610, AT3G57850, AHA10, AT3G24065, VAMP727, AT5G35580, MKK10,
NAC094, EMB2773, AT2G28960, AT1G55210, NTL, AT4G35589, AT3G46080, GRF9, AT3G52830, AT3G06090, AT5G52750, AOX1C, AT2G37600, LCR15, DUR3, VIN3, AT2G21530, AT1G49010, AT2G24680, CAF1b, AT3G05741, SEH1H, AT1G16680, AT3G63220, AT5G43520,
RPS15, ACA2, PUP6, AT1G49990, DGS1, AT2G36355, AT3G09550, ATPMEPCRD, AT1G19110, AT5G03452, AT1G72130, AT1G62170, NAP, AT2G33160, AT1G55045, PMS1, AGT2, AT1G79640, PRP39-2, MIF3, EC1.3, AT5G27020, AT5G60000, MYB77, AT4G05620,
AT1G77480, AT5G55660, AT3G13740, AT1G34060, AGP22, ROPGEF13, AT1G56345, ATPMEPCRC, AT1G74350, LCR38, FOA1, HDG7, AT2G31440, AT1G01880, GATA2, AT5G65620, AT1G36320, AT5G01120, GAMMA CA2, AT2G40200, AT3G47010, AT3G03940, AT3G48240, AT5G19950, AT5G67640,
SDP1-LIKE, VFB2, PLDGAMMA3, GLX2-4, CBL5, AT5G38950, BOR4, AT3G56900, AT2G01755, OLEO4, AT3G58430, AT3G55890, TPR4, AT3G43970, AT3G25130, AT5G54880, AT1G05615, AT4G03420, AT2G23680, AT4G33970, NAC070, BHLH100, AT1G29240, CESA6, AT1G27690,
AT2G30660, AT5G08750, AT3G45760, GIK, AT3G11760, AT1G17910, AT3G53065, AT3G55140, AT1G72290, AT2G02900, AT3G32896, AT2G28810, AT3G22470, AT3G21590, AT4G33945, CAN, PEX11A, AT3G15920, NAC005, AT3G11285, AT5G40080, AGO1, AT2G32650, AT1G55040, CHX3,
AT4G19080, AT5G66540, AT5G24250, AT5G66670, PK3, AT1G29310, AT4G23915, AT1G34580, ABCB13, LigB, AT2G46300, AT5G37650, AT5G66052, AT5G42880, AT3G27390, AT5G64230, AT1G58007, MLP-300B, AT5G64450, AT3G05460, PSY1R, AT3G04200, AT5G06350, AT1G08230, AT5G44940,
AT4G16720, AT4G22660, OTP84, AT5G46170, AT3G07900, AT5G40020, AT4G03590, RPN1A, AT3G16175, CYP706A3, TTR1, SSL4, AT3G57800, MYB16, AT4G32130, NOV, HR2, AT1G72100, AT3G13010, ELF3, AT1G27090, NAC073, AT2G44940, AT3G57350, UBQ9,
MFP1, AT3G19530, AT4G34881, AT1G60300, AT2G32220, CYP706A7, AT1G11700, AT1G52347, AT4G19360, MIR172d, AT1G09740, AT1G80245, AT1G61640, AT2G18721, AT4G19440, AT3G07810, RAB28, AT2G46308, AT5G10340, SEOR1, AT1G78210, NET1D, AT1G31772, AT3G05450, AT1G19310,
AT5G08050, AT4G17200, AMT1;3, AT3G23172, AT1G24430, CPK5, FU, EMB2816, AT1G64010, AT3G16780, ABCA10, AT5G54375, ABCB12, TAS1A, AT3G02420, AT1G79075, AT1G67050, UMAMIT16-psi, WAKL4, AT3G59270, AT3G01513, SGB1, UGD1, TBL18, PBL1,
AT5G17970, AT1G69420, UF3GT, AT4G25900, PUM2, INVH, AT3G48237, AT2G42920, ANNAT8, AtRZ-1b, AT5G15390, JAC1, CXE16, AT1G06450, AT1G23000, AT4G10603, AT2G05060, OEP16-3, AT2G41620, AT4G39110, AT3G22072, AT4G39530, AT1G64385, AT3G59210, CYP96A1,
GPAT5, SPP1, AT5G51590, AT5G02021, MYB109, CRK6, AT5G15570, AT1G66780, AT5G39010, AT1G16905, AT1G21722, AT5G05965, ADS4, HMGB1, AOP1, AT5G56880, AT1G21529, AT5G02590, AGO7, PHP, cpHsc70-2, AT5G17650, TTN8, PAP16, SmD3,
CSY2, CCR3, AT3G58820, AT5G01734, AT3G04470, PRD3, AT4G20210, AT2G36480, AT3G54460, GLB3, AT3G03847, LTL1, GLP10, AT1G75200, AT5G09445, AT3G18120, YKT61, AT3G63320, Tic20-V, AT1G12790, AT3G12775, AT4G01180, AT3G13882, AT2G30985, AT4G38500,
ANNAT4, SKIP4, AT3G14060, AT3G11510, AT4G34975, BGLU31, AT2G36470, AT5G48385, AT5G04910, AT3G24250, ABCE3, AT3G19900, DES-1-LIKE, AT1G66850, AT5G31412, AT1G34420, HIR1, AT4G09649, AT1G52100, DUT1, AT1G78010, AT2G46560, AT5G26810, AT5G49780, MNS1,
AT1G09400, AT3G16650, AT2G16510, AT4G32020, RLP3, RK2, AT3G20790, AT1G52780, AT2G18220, GRP2B, AT4G14385, AT2G29810, AT2G32840, AT5G38610, AT4G18450, AT4G20325, AT1G31870, AT2G42370, AT5G11400, AT4G30872, AT1G09176, AT1G16570, AT5G67120, AT1G55160, AT3G46870,
AGO3, AT1G02590, SCRL14, AT5G05750, CRF10, AT2G34970, PMP22, AT3G11100, UGE1, AT1G43010, SGP1, CYTC-1, ARI13, AT3G10580, FH3, FYPP1, AT1G69090, AT1G73600, AT3G51890, AT1G49250, AT5G64460, AT5G13340, HK5, AT3G29340, LAP3,
AT1G31450, AT3G27220, ISU1, SCPL7, ATU2AF65A, AT1G30700, AT3G07700, AT3G43120, AT5G50500, AT1G56150, AT4G29120, AT5G57655, APRL4, AT3G43910, RLP5, ACD32.1, AT1G66920, BOR5, SQD1, AT1G65190, ACLB-2, AT2G23945, AT4G18920, RPL16B, ARP2,
CBL2, bZIP70, AT1G27480, YUC4, AT1G44180, AT1G26800, AT3G08947, AT1G05410, AT1G19900, SBT3.12, ERL1, AT1G15970, AT4G05240, CYP71B9, NPC4, AT4G05470, AT4G19980, AT5G25470, AT2G36550, AT2G27130, PHOT1, FAD5, AT1G67856, NFXL2, AT3G61390,
CLE11, BGAL1, AT2G38640, BCAT-2, AT4G18090, AT4G20250, AT5G49110, AT5G48710, AT3G60810, CEN2, AT5G67140, WOX11, AT3G56891, AT5G11370, AT2G17010, NIP6;1, MEF22, AT2G17740, MIR172a, ALG3, AT5G15690, RSW10, AT5G62998, NIC2, ARP,
AT3G22350, AT5G55350, XCP1, GUS2, AT2G19410, AT1G76830, MBD9, CLP2, ATL2, AT1G61710, AT4G32510, WRKY45, PTAC16, AT3G60050, AT5G38386, CYP98A3, UGT73B2, MIR850, AT5G22040, AT1G61095, AT2G18876, CEP2, TRN1, AT3G13600, ORC6,
AT2G20725, HMT-1, AT1G56145, AT1G78860, AT3G55540, ASN3, AT5G10050, NOA1, AT5G64855, AT3G44235, AT5G02090, AT1G04140, AT1G23570, AT2G30945, WRKY48, AT1G73020, AT3G03405, CYP76C6, AT1G69300, NAC046, HDA9, AT5G25280, AT2G25420, AT5G51055, AT1G35630,
PP2-B10, WRKY30, ABIL3, UMAMIT7, WRKY21, AT1G17500, AT5G47590, WLIM2a, U1-70K, AT3G19230, TFIIB, TUA4, FBP, OSH1, SRF5, SPA4, SDE3, ddf2, RPS17, AT4G03010, MYB116, AT3G51325, AAE17, AT1G49830, AT2G36930,
AT1G07070, AT4G13263, AT2G27720, BGLU10, AT4G39952, DLAH, AT3G57930, GPX2, Hop1, AT3G62590, AT1G74640, AT5G59050, RGLG1, AT1G25320, p24delta5, AT4G03630, AT1G01180, AT5G48550, AT3G11720, EMB2766, AT1G37007, AT5G37795, EXPA5, AT1G34020, AT2G20360,
AT4G36970, PTEN1, AT1G70030, AT2G19130, PD1, CYP86A2, AT5G02180, AT1G52660, AT2G28040, AT3G59640, AT1G73770, AT5G23950, AT5G37220, AT5G53635, emb2444, AT5G57150, MIR863, TRM9, AT4G00040, NUDT6, AT5G51420, 3BETAHSD/D1, AT3G45935, AT5G04350, ABCG28,
AT2G04390, AT5G38270, AT1G34050, AT1G26720, AT2G25305, CPK29, CAX6, PP2-B4, YLMG1-1, AT5G41870, TTL3, AT4G16230, AT2G01920, AT1G17830, AT2G21980, AT2G02370, RLP20, OPT1, AT5G18160, AT5G66790, AT1G26790, AT2G18780, AT1G80930, AT4G35320, AT4G24550,
XYP1, AT3G53490, AT3G16510, AT5G18850, AT1G27100, AT2G22220, SPIK, AT2G30930, FK, AT4G39300, NDB3, AT2G18600, SCRL23, AT1G72540, BETA-VPE, AT1G04930, AT1G72900, AT5G24080, AT5G66240, AT1G76200, AT1G08315, AT4G21650, AT3G12955, CYP705A33, PHB5,
SNRK2.3, UBP20, AT5G37050, AT2G43200, AT1G70340, SLD5, AT4G17210, AT3G60110, CLL1, ENODL20, AT4G13200, AT4G00232, AT4G12825, MIR865, AT3G62220, AT2G41082, AUG4, AT3G45730, AT4G13230, AT1G70420, AT3G22800, AT3G05602, SIGA, LCD, AT2G41600,
AT3G43750, ARGOS, CASP5, AT1G78280, AT1G24580, DRP3A, AT1G80940, TRM6, HIR2, CIPK25, Fes1A, NAKR3, ATRAD17, ProT3, AT1G24148, AT1G64850, AT3G12100, AT3G18180, AT1G27900, AT4G40042, AT1G47495, AT5G07770, AT1G21925, SPT, AACT1,
AT1G74875, LAC6, CLC-F, IDA, AT3G03845, MOS2, AT4G12600, GATA19, HDH, AT2G31710, AT2G23060, FAR8, AT3G50090, RNR1, AT1G09870, UCH3, AT1G77350, AT3G54440, AT2G34040, AT5G44170, CP12-2, LOX5, AT5G49040, HSL1, AT1G08790,
PRPL11, MUR3, PME1, AT3G13350, AT1G76370, PBD2, AT2G16668, AT2G34355, MUR1, AT5G49200, AT3G60580, UGT76E12, NPY3, ACS7, AT3G55190, AT2G35945, AT3G05155, TOC75-I, AT1G28000, AT1G69990, AT3G10120, AT2G37780, AT3G03130, ATSDI1, AT5G67340,
IREG1, AT1G45545, TES, AT5G41774, AT1G17620, AT5G13310, ELF5A-3, AT5G57250, DIN10, AT2G26800, AT3G23420, AT4G02760, SIP4, AT3G41762, AT3G29740, CPSF100, AT5G03320, EML3, DSPTP1, SK19, SDH1-2, RALFL20, TRIP-1, AT3G57950, AT1G17430,
Hop3, AT4G37420, AT1G23840, NF-YB5, AT4G31136, EDA8, MCM5, AT1G10810, AT5G57210, AT1G70970, AT4G37380, AT2G27740, ERO1, ABCB28, AT5G59400, AT5G60285, GGPS6, AT3G58270, ABAP1, BUB3.1, PLDGAMMA2, CDPK6, CUL3B, AT1G28020, AT5G20858,
AT2G42470, AT1G52170, PUX3, AT5G52070, UMAMIT42, ACP4, BAG2, MC3, AT5G43211, MHK, AT1G52320, AT1G21200, AT4G27190, AT4G31520, WRKY20, GPAT6, TIM50, RCAR3, AT3G12540, AT3G19240, AT5G23110, AT1G73655, CRF5, ATERDJ2B, AT2G31110,
AT4G22840, AT5G09876, AT1G05925, AT4G19140, AT1G22290, WAKL1, AT2G37240, PPOX, ROPGEF4, TRM30, DPB, AT3G05327, APG3, LysoPL2, AT1G26390, AT5G54940, AT4G25070, AT5G03460, GLTP1, AT2G01680, ARI14, AT2G30115, emb2411, AT-HSFB2B, IDD12,
NAP1;4, AT1G77992, AT4G12735, AT5G03810, AT1G62181, GDU3, AT1G23520, AT4G33400, AT3G46220, WIH3, WNK5, AT4G28060, AT5G01070, AT2G22360, PEL1, KT5, MYB59, RTFL11, AT1G26740, AT1G34575, CER9, ATCHX5, AT1G27461, AT2G25980, AT1G13500,
AT5G56690, SK2, ARA-2, AT5G39020, AT2G41040, AT1G76892, VAB2, AT1G07440, AT1G56460, AT1G42980, AT1G70360, AT5G62970, LBD41, MYB86, AT4G01740, AT2G16881, NDP1, AT1G66890, AT5G19390, MRL7-L, AT2G34580, AT2G44198, AT3G01313, AT1G62780, NAC024,
ARABIDILLO-1, ACHT3, bZIP75, AT5G28730, AT5G03550, AT5G20190, CAM3, bZIP4, AT4G37432, CYP96A14P, ROPGEF3, MAPKKK16, AT3G57460, PDLP3, AT5G58750, AT3G22690, AT1G16489, AT5G33421, AT2G24310, GAE3, AT2G27410, AT3G20280, AT5G09940, AT1G03650, HB2,
AT5G49280, AT2G37500, AT1G21480, AT3G61540, AT4G04980, AT3G05170, AT1G45240, GNL1, AT5G11550, AT2G32130, AT1G52325, AT1G69570, AT5G07900, AT5G09280, AT3G14220, HAM1, AT4G35750, PAM1, FEZ, AT1G66855, AT1G55090, MYB45, SHB1, TPR2, AT3G42770,
AT5G26180, EDA18, MYB50, ABCA5, AT2G17845, MIR777, UBP13, AT5G08535, AT4G17680, AT1G12960, AT5G40180, AT1G06830, AT4G10720, AT3G51410, AT1G56380, PMT1, AT3G10460, AT5G15000, AT1G26490, AATP1, AT3G09320, AT2G43180, AT5G42410, AT1G34270, SHH1,
GA20OX4, AT4G19800, AT5G63830, AT4G00467, AT2G28710, MYB41, GLY2, AT3G53670, AT4G31830, AT2G40910, AT3G02390, AGP6, AT4G39753, AT3G52120, AT3G29255, AT2G35420, NAT7, AT3G04590, PLA2-DELTA, AT2G36600, AT5G54148, AT2G03565, AT1G61420, REF6, AT5G35631,
IRX3, MTO3, AT3G01760, AT5G09710, AT5G02170, AT3G57320, AT3G47040, AT3G11560, AT3G21600, AT1G45243, AT5G17090, TGG1, AT3G57640, AT1G35320, AT5G65490, AT4G03370, AT1G28260, TSO1, AT5G66120, ATTPPA, AT5G41950, AT1G70380, IAA32, NDB2, ERF73,
GulLO7, AT1G20250, AT4G30030, AT4G25180, AT3G56230, ABCA12, AtNug2, RCI2A, CRT3, CHI, AT1G24210, FBD1, CYP98A9, 5PTase12, AT3G63040, AT4G35030, VSR5, AT3G43110, AT4G05494, AT3G18770, GSTU12, AT4G17690, AT4G13370, AT4G09300, AT3G25014,
HTA6, AT3G25545, AT4G25410, AT4G30150, AT2G40050, AT3G53040, AT4G30240, AT4G15040, AT1G27270, AT5G20430, ECT6, CSI1, AGL52, CLE10, AT3G05440, AT4G04090, TAPX, IAA31, FKBP13, AT3G52941, AT4G31810, AT5G08240, AT5G57345, AT2G46140, CRK26,
BRIZ1, AT3G04270, AT2G29780, AT1G32570, AT5G51110, AT5G37010, TPI, ARI16, AT5G66900, AT5G40300, SUT4, AT3G28270, AT2G44120, AT1G19470, DRT112, THFS, LBD1, AT1G52490, AT3G02670, AT5G33300, MIR846, CER7, AT5G20870, AT3G03510, NAC038,
CKA2, AT1G77750, AT1G06790, HPR3, AT4G34215, AT3G46610, AT5G48690, BZIP34, AT4G03292, NPR3, VSR1, AT4G01730, AT2G12977, AT3G23170, AT3G08000, AT2G40081, DD46, AT5G51180, AT1G53025, GPAT1, AT1G15680, AT5G43440, AT1G67920, AT2G24040, AT2G04063,
MYB67, TIM13, AT5G28210, PP2AA3, NYE1, PWD, CIP7, ESL1, MYB46, AT5G18910, AT1G20132, ANX2, AT3G55640, WRKY59, UGT71C2, AT4G32790, AT3G47180, CRK31, VPS37-1, AT1G14220, GL2, AT5G51920, UPL5, AT4G23970, AT1G04945,
AT1G13970, ROT3, AT5G10570, AT5G67130, AT1G72790, AT4G28870, AT5G52330, AT3G48790, AT3G16712, OLEO2, HOL3, AT2G39415, AT2G44580, AT1G70782, HDA18, AT1G53790, AT4G26380, AT3G27150, AT3G07860, AT1G19650, GAUT14, AT2G34990, ATL1F, AT5G12100, AT5G57820,
AT2G45685, EDS5, AT5G55855, AT1G30830, AT1G15850, AT5G54410, AT5G20790, DGAT3, NFU5, AT1G06440, AT3G15280, AT4G19820, AT1G61470, BSK11, AT3G22121, AT5G43910, AT3G53270, AT2G17920, UNE12, TOC33, AT4G09930, AT4G19240, AT5G12360, AT2G36220, AT1G62320,
AT4G33150, AT1G19410, AT3G15430, RGLG3, AT2G42480, AT3G18530, AT4G19770, AT3G16930, AT2G43230, AT5G10130, AT1G54220, AT1G09300, AT3G61310, CPK24, AT1G65352, AT4G03285, ATHSRP54A, AT1G70790, PGM3, AT2G42910, AT3G01435, WAK2, AT1G13310, AT3G48346, AT1G61360,
AL7, AT2G21180, RPS19, AT3G09020, AT1G64800, MEK1, RPP8, AT3G43500, AT2G47560, AT2G46290, DRP4C, UMAMIT10, AT4G12432, AT4G34220, BAT1, RTFL6, AT3G46260, AT5G14940, AT2G23093, GATL3, AT5G09560, AT4G31170, EMB1270, AT4G38840, BAP2,
AT1G29290, AT1G52930, APY1, AT2G37110, AT4G38410, AT1G09170, MES1, AT2G29995, AT1G02550, AT5G01460, PP2-A2, NIMIN1, SPPL5, AT2G29520, AT4G39670, AT2G21480, DREB2B, PHYA, AT5G38500, AT1G15790, LpxD2, AT1G77940, AGK2, UNE17, AR192,
AT1G17670, AT4G27050, UMAMIT26, AT1G73340, ATMND1, ZIP4, AT4G17260, NHL3, AT2G19920, MIR831, MEE48, AT5G54000, WR3, CRK23, PTR6, AT3G23330, AGP30, PLP8, AT3G12190, NAC060, AT4G14990, AT4G23490, 5-FCL, AT3G18680, AT4G34800,
AT5G46440, AT4G02655, AT2G29600, AT4G32640, AtkdsA1, AT3G08750, RLK, POLA3, AT4G22517, AT5G65370, AT4G36560, ATRZ-1A, AT1G79630, AT4G02110, AT2G29860, LGT5, AT2G03610, AT5G51980, CYCD7;1, AT1G02660, AT3G28570, AT5G56400, AT3G15240, AT4G20290, emb2458,
AT1G03982, AT4G37900, EXPA9, AT1G01350, SCPL27, SYP112, AT2G45590, AT1G07500, AT5G56430, AT2G30942, AT3G16851, AT1G19720, AT4G11950, AT2G21440, PIRL3, AT1G78990, AT5G16567, AT3G05070, ENODL22, PSF2, AT2G44925, AT3G22060, AT4G32820, VIP3, AT1G18060,
AT4G31070, AT3G17626, LCR17, AT2G47570, PP2-B1, NHL25, RCAR1, AT1G10585, RUS6, ATL4H, AT2G16019, AT1G09880, AT1G24420, AT4G09040, EC1.2, FRUCT5, AT4G11570, AT4G05523, AT5G65180, SAUR26, AT5G26840, EMB3111, LAG13, AT5G55060, RR17,
NF-YB3, LEA3, AT1G24230, AT4G34180, AT1G52855, AT1G49210, AT4G31630, AT4G18425, AT4G21780, AT1G13050, CPK27, PQL3, AT3G43940, AT5G62860, AFO, CIPK17, RAD23A, KAC2, AT3G49305, AT1G15240, AT1G16100, AT2G16230, ABCF2, SDG38, AT4G02230,
NACA5, WRKY31, AT3G25840, HSP17.4, AT5G28262, AT1G31390, AT5G08250, AT3G24780, PARG2, AT4G12940, AT3G48020, AT1G55660, ACLB-1, AT4G23330, AT3G03040, TET3, ZIP9, AT2G32470, AT3G24216, AT4G07820, OVA5, AT1G29418, AT5G37320, AT3G15640, XTH28,
AT2G43865, CP12-3, AT2G43030, AT3G61680, AT1G69680, AT4G19420, AT3G27860, AT4G10410, AT5G17980, AT5G04310, AT1G63980, AT5G52355, AT1G12120, AT1G29720, AT1G70400, VGDH2, ABCG19, AT4G08395, AT2G23920, AT5G52480, AT2G21430, NAC010, MIR866, REM1, AT5G64030,
BIR6, AT1G52615, AT5G25560, AT1G79950, AT1G07901, AT5G05960, AT3G13500, AT3G12880, FRA3, AT5G19050, WAK5, TSL, AT2G33690, CYP86C2, TRFL4, VPS34, TRM11, AT3G17620, AT5G12310, AGL94, ZFP7, AT5G45790, SEP1, AT2G10560, PAP7,
RK3, AT2G25409, CHX25, AT1G75420, LBD21, CYP86C1, XRCC3, TPS10, AT1G27260, UMAMIT30, SRC2, AT2G42365, AT3G44810, AT1G52790, NIMIN-3, AT1G68470, QWRF8, UMAMIT43-psi, FBW2, APX3, SCE1, SCL13, AT3G17270, AT3G62620, AT1G06925,
AT1G20550, CYP705A18, AT2G05350, AT1G63100, ATL6, AT1G80325, AT1G63550, AT5G51570, AT5G04920, CPT, AT4G37022, AT5G26100, AT1G19485, AT3G09032, AT1G50680, ARF22, AT3G57250, AT3G06460, AT1G77932, AT1G12890, AT4G27435, ATSRL1, PGSIP3, Mfl1, AT3G53080,
MIR847, AT5G43560, AT1G77730, AT3G05390, AT3G03890, AT3G02100, AT4G22310, CNGC8, AT3G57420, AT1G31550, AT4G36945, AT3G60080, AT5G47050, JR1, AT4G09490, AT1G53815, BGLU40, AT3G04660, AT5G44690, AT3G25597, AT2G34890, AT3G27331, AT4G00030, RAP2.2, AT2G35310,
AT3G07540, HAC12, AT3G03500, AT5G48510, AT1G05240, UGT72E1, AT2G34170, AT3G59330, NAC006, AT5G05020, AT1G45248, CYP96A5, SHI, AT5G66080, AT4G03030, WIT1, AT3G10080, AT5G17250, AT3G53550, AT3G09870, AT1G55460, ALF4, CPK20, AT5G09820, AT2G14110,
AT5G19670, AAO3, PHYB, PTR4, AT4G23580, SNRK2-8, AT3G09000, MSL6, ERD7, AT5G01890, AT2G20970, AT5G13070, AT5G37200, RUB1, TTG2, PMZ, AT1G02410, AT4G08073, AT1G23830, AT3G44006, AT4G21020, AKR4C8, KCS21, AT3G02030, AGL101,
LLG2, AT2G47790, CXXS2, RPA70C, AT5G54700, ABCG41, AT5G52430, TBL3, AT5G44345, AT2G40590, AT3G51470, EXPA12, AT4G14305, SHOT1, CDC48B, AT2G24380, AT3G28170, GXM2, RBL10, AT1G34070, PC-MYB1, AT4G18490, AT1G62220, AT2G28770, AT5G65360,
AT3G22580, AT3G45040, YUC8, TCP12, AT2G24410, ATUBC2-1, AT2G37030, RAD54, ABCC10, BRI1, WRKY8, AT5G03445, AT3G61389, LZF1, CP31B, AT1G77790, AT5G47490, AT1G04684, AT2G38646, AT5G49420, AT5G41060, ABCG33, FOP1, CAC3, AT3G13020,
UNE5, SEC1B, MIR870, AT4G22850, AT1G13670, AT1G62130, SHT, AT3G01322, AT2G38900, AT4G17990, AT1G58420, AT1G51915, AT4G31460, AT1G76550, AT4G21770, AT4G19670, CKS, AtMT4a, AT1G10040, AT2G18720, EPC1, PROT1, AT1G22900, RTM2, emb1379,
GSTU25, UTR2, AT1G15385, AT3G05470, RPH1, AT3G45243, HA8, AT1G72620, AT4G22940, AT4G02190, CYP705A4, ET2, PLDALPHA3, ASA1, AT4G13680, AT1G23530, AT3G50840, AT2G36110, AT1G11090, AT3G11385, AT5G03930, CRF7, DRH1, LUG, AT3G26782,
AT4G28670, AT3G56220, RIC2, AT4G26450, SOT12, AT5G25430, AT3G49055, AT2G47880, AT4G30330, AT4G23470, AT2G38690, AT1G33530, AT2G20710, AT4G01533, AT1G14190, AT3G48298, PCAP1, MOS6, AT5G27920, AT5G55510, RSH2, GRH1, AT3G48840, EXPB4, AT5G54210,
AT3G13845, AT3G05350, CAT6, AT4G17830, AGO9, AT1G53039, AT3G17400, UBQ12, RHS18, AT5G56820, AT5G52420, AT5G17760, SPS2F, AT1G19020, AT1G45688, AT3G46500, AT3G23450, AT2G18270, AT5G08650, RPK1, DOF4.7, AT2G42388, AT2G36500, CYP704B1, DXPS1,
AT5G65740, AT3G09310, AT4G10370, AT5G63225, AT4G23520, WRKY69, PLP4, AT4G37295, AT3G27400, AT2G07213, NUC-L2, AT3G50430, LAC5, AT5G27010, FER2, AT2G38390, EIN4, AT4G38010, ABC4, AT2G33190, AT1G63310, AT5G02220, ADNT1, CYP76C2, AT5G24240,
AT2G19750, AT4G03965, AT3G45430, GLR2.3, AT4G38940, CYP81D3, UGT85A4, BDG1, AT2G42170, PAO3, AT5G45720, AT4G33840, AT1G65150, AT3G21475, CFM3A, ABCI15, AT4G18340, AT2G15500, PSRP5, AT3G19630, ORP3C, AT3G60328, AT5G11610, AT5G38400, CPK17,
AT1G05205, RK1, VPS46.2, LIP1, MIR169h, SPL5, BPC7, AT1G01640, AT3G53402, AT3G16880, AT3G50710, AT3G27027, ENDO3, AT4G27290, AT3G23270, AT1G63810, GLR3.4, AT3G18880, AT4G28200, AT2G38790, AT4G12065, AT1G66820, ABCI1, AT2G22230, CNGC7,
MIR399c, AT1G30757, AT1G49832, PTR5, SMB, ABO6, AT1G04645, AT4G33280, AT5G43020, AT1G31950, ARAC5, AT1G51410, AT4G23360, AT5G22210, CRT1b, AT3G01961, AT4G30790, AT1G09750, AT2G04680, AT5G47440, AT3G59480, AT5G64540, ATI1, AT3G05935, AT2G35070,
GSTZ2, AT4G12290, NDR1, AT1G24068, AT3G50651, AT4G29620, CXE18, AT3G49540, KEU, PP2C52, AT1G22720, AT2G44770, AT2G15240, CAX7, AT5G59600, MIR864, AT1G65170, AT5G11930, MES6, NYC1, AT5G42053, AT5G18470, ATSAC1B, LAC17, AT2G12905,
XPO1B, AT2G19290, AT4G02310, AT4G23720, TRFL1, AT4G13960, AT2G46120, AT4G33160, ASHH3, FLR1, AT2G32500, AT1G27850, LCR32, AT5G27760, AT2G18917, CPL2, FZL, MEE9, PTR1, ABCA3, TCP20, OPT2, AT5G38250, AT3G05910, AT2G21390,
AT3G22723, AT4G19865, AT3G53010, GASA3, AT5G05657, AT2G36950, IPT2, AT1G80140, AT3G23660, IMPA-5, AT5G50020, AT5G22460, AT1G14310, AT1G29465, AT5G24390, AT3G20720, FSD3, MRPL11, AT3G27930, AT4G25300, AT1G20640, ARFA1D, AT1G14060, AT1G04390, AT5G58000,
AT2G47890, AT2G41451, AT5G25330, AT3G46050, AT4G21250, SIGF, AT1G30440, AT5G64541, AT2G27505, AT5G14280, AT3G26720, AT3G18500, SMAP2, AT1G26520, AT3G30769, AT1G61795, MEE4, AT5G15940, AT1G02540, AT1G29710, MCCB, AT2G45460, ASHR2, AT5G48205, AT1G33050,
AT2G44260, AT1G05930, WRKY50, TIFY8, AT1G11620, BCB, AAC3, ABCG3, AT5G15265, AT1G22860, AT5G25600, TOM20-1, AT5G08720, XPB1, AT3G13210, AT5G41780, AT5G15750, AT1G78140, AT4G30010, ZKT, AT5G47300, AT1G75290, AT2G17500, AT5G59260, AO1

Family: NAC
Product: NAC domain containing protein 10
GEO sample: GSM1925599
